# CTCF_fibroblast of mammary gland_hg19_2

Organism: Homo sapiens
Source: Harmonizome dataset ENCODE Transcription Factor Binding Site Profiles
Set type: transcription factor binding site profile
Association: gene-transcription factor binding site profile associations by binding of transcription factor near transcription start site of gene in cell line
Measurement: transcription factor DNA-binding by ChIP-seq

Genes (2163):
A2ML1 A4GALT AAA1 AAAS AADACL4 AADAT AAK1 AAMDC AAMP AANAT AARD AARS2 AARSD1 AASDHPPT AASS AATF ABCA1 ABCA15P ABCA17P ABCA2 ABCA3 ABCA4 ABCA8 ABCB10 ABCB6
ABCB7 ABCB8 ABCC10 ABCC3 ABCC4 ABCC5 ABCD1 ABCD2 ABCD4 ABCE1 ABHD10 ABHD14A ABHD14A-ACY1 ABHD14B ABHD15 ABHD17C ABHD18 ABHD3 ABHD4 ABHD5 ABHD6 ABHD8 ABI1 ABLIM3 ABR
ABT1 ABTB2 ABTB3 ACAA1 ACACA ACAD11 ACAD8 ACAD9 ACADSB ACADVL ACAP3 ACAT1 ACBD3 ACBD4 ACBD5 ACBD6 ACBD7 ACCS ACER2 ACER3 ACHE ACIN1 ACKR3 ACLY ACOT1
ACOT11 ACOT12 ACOT13 ACOT2 ACOT4 ACOT7 ACOX1 ACP1 ACP2 ACP3 ACP6 ACRV1 ACSF2 ACSL3 ACSM1 ACSS2 ACTA2 ACTB ACTC1 ACTG1 ACTL10 ACTL6A ACTL8 ACTN1 ACTR1A
ACTR1B ACTR3 ACTR3B ACTR6 ACTR8 ACTRT3 ACVR1 ACVR1C ACVR2A ACY1 ACYP2 ADA ADAM11 ADAM12 ADAM15 ADAM17 ADAM23 ADAM28 ADAM30 ADAM32 ADAM33 ADAM9 ADAMTS1 ADAMTS10 ADAMTS12
ADAMTS14 ADAMTS15 ADAMTS16 ADAMTS17 ADAMTS19 ADAMTS2 ADAMTS20 ADAMTS3 ADAMTS4 ADAMTS5 ADAMTS7 ADAMTS8 ADAMTS9 ADAMTS9-AS2 ADAMTSL2 ADAMTSL4 ADAMTSL5 ADAP1 ADAP2 ADAR ADCK1 ADCK2 ADCK5 ADCY1 ADCY4
ADCY5 ADCYAP1 ADD2 ADD3 ADGRA2 ADGRA3 ADGRB2 ADGRB3 ADGRE2 ADGRG2 ADGRG3 ADGRL2 ADIRF ADISSP ADK ADM ADM5 ADNP ADO ADORA1 ADORA2B ADPGK ADPRM ADPRS ADRA1A
ADRA1B ADRA1D ADRA2A ADRA2B ADRA2C ADRB3 ADRM1 ADSL ADSS1 ADSS2 AEBP1 AFAP1 AFAP1L2 AFF1 AFF4 AFG3L2 AFMID AFP AFTPH AGA AGAP1 AGAP11 AGAP2 AGAP3 AGBL1
AGBL3 AGBL5 AGFG1 AGMAT AGMO AGO1 AGO2 AGPAT2 AGPAT5 AGPS AGRN AGT AGTPBP1 AHCY AHCYL1 AHI1 AHNAK AHSA1 AHSG AIDA AIF1L AIG1 AIMP2 AIP AIPL1
AIRIM AJAP1 AJM1 AJUBA AK3 AK4 AK9 AKAP1 AKAP10 AKAP12 AKAP5 AKAP7 AKAP8L AKIRIN2 AKR1A1 AKR1B1 AKR1B15 AKR1C1 AKR1C2 AKR7A2 AKR7A2P1 AKT1 ALAD ALAS1 ALCAM
ALDH16A1 ALDH1A2 ALDH1B1 ALDH1L2 ALDH3A2 ALDH3B1 ALDH5A1 ALDH7A1 ALDH9A1 ALDOC ALG10 ALG10B ALG11 ALG13 ALG1L1P ALG2 ALG3 ALG5 ALG8 ALG9 ALK ALKBH1 ALKBH2 ALKBH5 ALKBH8
ALMS1 ALOX12P2 ALOXE3 ALPK3 ALPL ALS2 ALS2CL AMACR AMDHD1 AMDHD2 AMER1 AMFR AMIGO2 AMIGO3 AMMECR1L AMOTL1 AMPD3 AMZ1 ANAPC1 ANAPC10 ANAPC2 ANAPC5 ANG ANGEL1 ANGPT1
ANGPT2 ANGPTL2 ANGPTL4 ANGPTL5 ANK2 ANKAR ANKFY1 ANKH ANKHD1 ANKHD1-EIF4EBP3 ANKIB1 ANKK1 ANKLE1 ANKLE2 ANKMY1 ANKRD10 ANKRD11 ANKRD13B ANKRD13C ANKRD13D ANKRD16 ANKRD17 ANKRD18A ANKRD18B ANKRD18DP
ANKRD19P ANKRD2 ANKRD20A1 ANKRD20A2P ANKRD20A3P ANKRD20A4P ANKRD20A5P ANKRD22 ANKRD30BL ANKRD31 ANKRD36 ANKRD36B ANKRD39 ANKRD44 ANKRD45 ANKRD46 ANKRD50 ANKRD52 ANKRD53 ANKRD6 ANKRD63 ANKRD9 ANKS6 ANLN ANO3
ANO5 ANO6 ANO9 ANP32B ANP32E ANTXR1 ANTXR2 ANXA11 ANXA2 ANXA2P2 ANXA2R ANXA4 ANXA5 ANXA6 ANXA7 AOC2 AOX1 AP1AR AP1G2 AP1S2 AP1S3 AP2A2 AP2M1 AP3B1 AP3M1
AP3M2 AP3S1 AP4B1 AP4E1 AP5M1 AP5S1 APAF1 APBA1 APBA2 APBA3 APBB1 APBB1IP APBB2 APEH APH1B API5 APLF APLN APLP2 APMAP APOA1 APOA5 APOB APOBEC1 APOBEC3B
APOBEC3C APOBEC3F APOC1 APOD APOE APOL2 APOL5 APOLD1 APOM APOO APP APPL2 APRT AQP11 AQP3 AQP6 AQP7 AQR ARAF ARAP1 ARC ARF3 ARF4 ARF5 ARF6
ARFGAP2 ARFIP1 ARFRP1 ARG2 ARHGAP10 ARHGAP11A ARHGAP11B ARHGAP12 ARHGAP17 ARHGAP19 ARHGAP19-SLIT1 ARHGAP20 ARHGAP21 ARHGAP22 ARHGAP24 ARHGAP26 ARHGAP27 ARHGAP29 ARHGAP4 ARHGAP40 ARHGAP42 ARHGAP5 ARHGAP5-AS1 ARHGAP6 ARHGDIA
ARHGEF1 ARHGEF12 ARHGEF16 ARHGEF17 ARHGEF18 ARHGEF2 ARHGEF26 ARHGEF26-AS1 ARHGEF39 ARHGEF40 ARHGEF7 ARID1A ARID1B ARID2 ARID4B ARID5A ARID5B ARIH1 ARIH2 ARIH2OS ARK2N ARL10 ARL15 ARL2 ARL2-SNX15
ARL2BP ARL3 ARL4A ARL5C ARL6 ARL6IP1 ARL6IP5 ARL6IP6 ARL8B ARMC10 ARMC12 ARMC5 ARMC6 ARMCX5 ARMCX5-GPRASP2 ARMCX6 ARMH1 ARMH4 ARPC1A ARPC3 ARPC4 ARPC4-TTLL3 ARPC5 ARPC5L ARPP19
ARRB1 ARRB2 ARRDC1-AS1 ARRDC3 ARSA ARSB ARSI ARSJ ARSK ART4 ARTN ARV1 ASAH1 ASAH2B ASAP1 ASAP1-IT1 ASAP2 ASAP3 ASB6 ASB8 ASB9P1 ASCL2 ASF1A ASF1B ASGR1
ASH2L ASIC1 ASL ASNSD1 ASPA ASPHD1 ASRGL1 ASS1 ASTL ASTN2 ATAD1 ATAD2 ATAD2B ATAD3A ATCAY ATE1 ATF1 ATF4 ATF6B ATF7IP ATG101 ATG12 ATG13 ATG16L1 ATG16L2
ATG2A ATG3 ATG4C ATG7 ATL1 ATL2 ATL3 ATM ATMIN ATN1 ATOH7 ATOH8 ATOX1 ATP10D ATP11C ATP12A ATP13A1 ATP1A1 ATP1B1 ATP1B3 ATP2A2 ATP2B4 ATP5F1B ATP5F1D ATP5F1E
ATP5MC2 ATP5MC3 ATP5ME ATP5MG ATP5MJ ATP5PF ATP5PO ATP6V0A1 ATP6V0B ATP6V0CP3 ATP6V0D1 ATP6V0E1 ATP6V0E2 ATP6V1A ATP6V1B2 ATP6V1C1 ATP6V1D ATP6V1F ATP6V1G1 ATP6V1G2 ATP7A ATP7B ATP8A1 ATP8B2 ATP8B3
ATP9A ATP9B ATPAF1 ATPAF2 ATXN1 ATXN2 ATXN2L ATXN3 ATXN7L1 ATXN7L3 ATXN7L3B AURKA AURKAIP1 AVIL AVPI1 AVPR1A AXDND1 AXIN1 AXIN2 AZGP1P1 AZI2 AZIN1 AZIN2 B2M B3GALNT2
B3GALT4 B3GALT6 B3GAT2 B3GAT3 B3GLCT B3GNT2 B3GNT7 B3GNT9 B4GALNT1 B4GALT3 B4GALT4 B4GALT6 B4GALT7 B9D1 BACC1 BACE1 BACE2 BACH2 BAD BAG1 BAG2 BAG3 BAHCC1 BAHD1 BAIAP2
BAIAP2L1 BAK1 BAMBI BANF1 BANK1 BANP BAP1 BARX2 BASP1 BATF2 BATF3 BAX BAZ1A BAZ1B BAZ2A BBIP1 BBOF1 BBOX1 BBS1 BBS10 BBS12 BBS2 BBS4 BBS5 BBS9
BCAM BCAP29 BCAP31 BCAR3 BCAS4 BCAT1 BCAT2 BCDIN3D BCKDHB BCL11A BCL11B BCL2 BCL2L1 BCL2L10 BCL2L11 BCL2L12 BCL2L13 BCL6 BCL6B BCL7C BCLAF1 BCO2 BCR BCRP2 BCS1L
BDH2 BDKRB1 BDKRB2 BDNF BDNF-AS BDP1 BECN1 BEND3 BEND6 BEST4 BEX5 BGN BHLHA9 BHLHE40 BHLHE41 BHMT BICD1 BICD2 BICDL1 BICDL2 BICDL3P BIK BIN1 BIRC2 BIRC3
BIRC7 BIVM BKGD BLID BLM BLOC1S1 BLOC1S1-RDH5 BLOC1S2 BLOC1S3 BLOC1S4 BLOC1S5 BLOC1S5-TXNDC5 BLVRB BMF BMP1 BMPER BMPR1A BMPR1B BMPR2 BNC2 BNIP1 BNIP2 BNIP3 BNIP3L BOC
BOD1 BOD1L1 BOLA3 BOLA3-DT BOLL BPGM BPI BPIFA2 BPTF BRAF BRAT1 BRCA1 BRD4 BRD7 BRD8 BRF2 BRI3BP BRIX1 BRMS1 BRMS1L BROX BRPF1 BRPF3 BRS3 BRSK2
BRWD3 BSPRY BTBD10 BTBD17 BTBD18 BTBD19 BTBD7 BTC BTD BTF3 BTG1 BTG3 BTG4 BTN2A1 BTN2A3P BUB1 BUB3 BYSL BZW1 C10orf90 C10orf95 C11orf16 C11orf24 C11orf58 C11orf86
C12orf42 C12orf56 C12orf57 C12orf71 C12orf75 C14orf119 C14orf132 C15orf40 C15orf61 C16orf86 C16orf95 C17orf100 C17orf107 C17orf58 C17orf75 C18orf54 C19orf12 C19orf25 C19orf44 C1GALT1 C1GALT1C1 C1orf115 C1orf122 C1orf174 C1orf21
C1orf220 C1orf35 C1orf50 C1orf52 C1orf54 C1orf56 C1QB C1QBP C1QC C1QL1 C1QL3 C1QL4 C1QTNF1 C1R C1RL C1RL-AS1 C1S C20orf203 C20orf96 C21orf58 C22orf31 C2CD2 C2CD3 C2CD4A C2CD5
C2orf42 C2orf66 C2orf68 C2orf81 C3orf18 C3orf36 C3orf49 C3orf52 C3orf80 C4orf33 C4orf36 C4orf46 C5orf15 C5orf22 C5orf24 C5orf63 C6orf132 C6orf141 C6orf89 C7orf57 C8G C8orf34 C8orf48 C8orf58 C8orf76
C8orf82 C9orf163 C9orf40 C9orf43 C9orf50 CA11 CA12 CA13 CA14 CA2 CA9 CAAP1 CAB39 CAB39L CABCOCO1 CABLES2 CABP1 CACHD1 CACNA1C CACNA1H CACNA1S CACNA2D1 CACNB3 CACNG7 CACYBP
CAD CADM1 CADM2 CADPS CADPS2 CAGE1 CALB1 CALB2 CALCA CALCB CALCRL CALM2 CALR CALR3 CALU CAMK1D CAMK2D CAMK4 CAMKK2 CAMKMT CAMLG CAMTA1 CAMTA2 CAND1 CANX
CAP1 CAPN1 CAPN10 CAPN15 CAPN5 CAPN7 CAPRIN2 CAPSL CAPZA2 CARD6 CARD8 CARD9 CARINH CARM1 CARNMT1 CARS1 CARS2 CASC2 CASD1 CASK CASKIN1 CASKIN2 CASP10 CASP2 CASP3
CASP6 CASP7 CASP8 CASP9 CASS4 CAST CATIP CATSPER4 CATSPERD CATSPERG CATSPERT CAV1 CBL CBLL1 CBLN2 CBLN3 CBR4 CBX2 CBX3 CBX4 CBX6 CBY3 CC2D1B CC2D2B CCAR1
CCBE1 CCDC102A CCDC107 CCDC110 CCDC117 CCDC124 CCDC127 CCDC137 CCDC14 CCDC142 CCDC144A CCDC144BP CCDC144CP CCDC144NL CCDC148 CCDC149 CCDC150 CCDC159 CCDC163 CCDC171 CCDC175 CCDC178 CCDC18 CCDC180 CCDC184
CCDC24 CCDC28B CCDC38 CCDC39 CCDC40 CCDC42 CCDC43 CCDC47 CCDC59 CCDC6 CCDC63 CCDC66 CCDC69 CCDC7 CCDC71L CCDC73 CCDC77 CCDC8 CCDC80 CCDC82 CCDC83 CCDC85A CCDC85B CCDC86 CCDC87
CCDC88A CCDC88B CCDC88C CCDC90B CCDC93 CCDC97 CCDC9B CCER1 CCL1 CCL20 CCL27 CCL8 CCN1 CCN2 CCNA2 CCNB1IP1 CCNB2 CCND1 CCND3 CCNDBP1 CCNE2 CCNF CCNI2 CCNJ CCNK
CCNL1 CCNL2 CCNP CCNT1 CCNT2 CCNYL1 CCP110 CCPG1 CCR1 CCR10 CCR5 CCR7 CCS CCSER2 CCT2 CCT3 CCT6A CCT6A2P CCT7 CCZ1 CCZ1B CD14 CD160 CD163 CD164
CD209 CD22 CD274 CD276 CD2BP2 CD300LB CD300LG CD302 CD38 CD44 CD55 CD58 CD6 CD63 CD72 CD80 CD82 CD83 CD8A CDA CDADC1 CDAN1 CDC123 CDC14A CDC14B
CDC16 CDC20 CDC20B CDC25B CDC26 CDC27 CDC34 CDC37 CDC37L1 CDC40 CDC42 CDC42BPA CDC42BPB CDC42BPG CDC42EP1 CDC42EP2 CDC42EP4 CDC42SE1 CDC42SE2 CDC7 CDC73 CDCA4 CDCA8 CDH11 CDH13
CDH2 CDH22 CDH23 CDH24 CDH4 CDH9 CDIN1 CDIPT CDK11A CDK11B CDK13 CDK14 CDK17 CDK20 CDK2AP1 CDK3 CDK5 CDK5RAP1 CDK5RAP3 CDK8 CDK9 CDKL4 CDKN1C CDKN2A CDKN2A-AS1
CDKN2AIP CDKN2B CDKN2B-AS1 CDKN2C CDKN2D CDKN3 CDNF CDO1 CDON CDR2L CDRT15P3 CDRT7 CDS1 CDS2 CDV3 CDX1 CDYL2 CEACAM1 CEACAM3 CEACAM5 CEACAM6 CEACAM8 CEBPA CEBPB CEBPD
CEBPE CEBPG CECR3 CELF1 CELF2 CELF3 CELF5 CELSR1 CELSR3 CEMIP CEMP1 CENATAC CENPA CENPB CENPF CENPH CENPL CENPM CENPN CENPO CENPS CENPS-CORT CENPV CEP104 CEP120
CEP126 CEP135 CEP152 CEP162 CEP19 CEP192 CEP350 CEP44 CEP57 CEP57L1 CEP70 CEP76 CEP85 CEP95 CERCAM CERK CERKL CERS1 CES3 CES4A CETN4P CFAP126 CFAP157 CFAP184 CFAP20
CFAP206 CFAP210 CFAP276 CFAP298 CFAP299 CFAP410 CFAP418 CFAP52 CFAP58 CFAP68 CFAP69 CFAP77 CFAP90 CFAP95 CFAP97 CFAP97D1 CFD CFL1 CFL1P1 CFLAR CFLAR-AS1 CFP CFTR CGB1 CGB2
CGB7 CGN CGRRF1 CH25H CHAC2 CHAF1A CHCHD10 CHCHD2 CHCHD4 CHCHD5 CHCHD6 CHCT1 CHD1L CHD2 CHD3 CHD4 CHD7 CHD9 CHDH CHEK1 CHEK2 CHGB CHKB CHKB-CPT1B CHLSN
CHMP4A CHMP5 CHMP6 CHN2 CHP1 CHPT1 CHRAC1 CHRM1 CHRNA1 CHRNA3 CHRNA5 CHRNA7 CHRND CHRNE CHST11 CHST12 CHST13 CHST15 CHST2 CHST7 CHSY1 CHSY3 CHUK CIAO1 CIART
CIB1 CIB2 CIDEB CILP CIMIP2C CIMIP5 CIMIP6 CIRBP CIRBP-AS1 CIROZ CISD2 CISD3 CISH CITED2 CITED4 CIZ1 CKAP4 CKB CKLF CKLF-CMTM1 CKS1B CLASP2 CLASRP CLCF1 CLCN2
CLCN3 CLDN1 CLDN11 CLDN2 CLDN23 CLDN6 CLEC11A CLEC12B CLEC14A CLGN CLIC4 CLIC6 CLIP1 CLIP3 CLMB CLMP CLN3 CLNS1A CLOCK CLPB CLPX CLSPN CLSTN2 CLTA CLTB
CLU CLUHP3 CLUL1 CLXN CLYBL CMAHP CMC2 CMIP CMKLR1 CMPK1 CMPK2 CMSS1 CMTM2 CMTM3 CMTM4 CMTM6 CMTM7 CMTM8 CNDP2 CNEP1R1 CNIH1 CNIH3 CNIH4 CNKSR2 CNKSR3
CNN3 CNNM1 CNNM2 CNNM3 CNNM4 CNOT10 CNOT11 CNOT2 CNOT3 CNOT4 CNOT6L CNOT8 CNPPD1 CNPY1 CNPY2 CNPY3 CNPY4 CNRIP1 CNST CNTD1 CNTFR CNTN5 CNTNAP1 CNTNAP4 CNTNAP5
CNTROB COA1 COA3 COBLL1 COCH COG1 COG2 COG3 COG5 COG6 COG8 COIL COL11A1 COL12A1 COL13A1 COL14A1 COL16A1 COL18A1 COL1A1 COL1A2 COL20A1 COL21A1 COL22A1 COL23A1 COL26A1
COL27A1 COL2A1 COL4A1 COL4A2 COL5A1 COL5A2 COL6A2 COL6A4P1 COL8A1 COL8A2 COL9A2 COLCA1 COLEC12 COMMD2 COMMD6 COMMD7 COMMD8 COMTD1 COPA COPE COPG2 COPRS COPS2 COPS4 COPS5
COPS7B COPS8 COPZ1 COPZ2 COQ10A COQ10B COQ2 COQ5 COQ6 COQ8B CORIN CORO1C CORO2A CORO2B COTL1 COX11 COX14 COX15 COX16 COX20 COX4I1 COX6A1 COX6C COX7A2L COX7B
COX8A COXFA4L3 CPA1 CPAP CPE CPEB1 CPEB2 CPEB3 CPED1 CPLANE1 CPNE2 CPNE3 CPNE4 CPNE5 CPNE7 CPNE8 CPS1 CPS1-IT1 CPSF1 CPSF3 CPSF7 CPT1B CPT1C CPT2 CPXM1
CPZ CR2 CRABP2 CRACR2A CRADD CRAT CRB2 CRBN CRCP CREB1 CREB3L1 CREB3L2 CREB3L4 CREB5 CREBBP CREBRF CREBZF CREG2 CRELD1 CREM CRH CRIM1 CRIP3 CRIPT CRISPLD1
CRK CRKL CRLF3 CRLS1 CRMA CRNDE CRTAM CRTC3 CRY1 CRY2 CRYBB2P1 CRYBG1 CRYL1 CRYM CRYZ CSAD CSDE1 CSF1 CSF1R CSF3 CSHL1 CSK CSMD3 CSNK1A1 CSNK1G1
CSNK1G2 CSNK2A2 CSPP1 CSRNP1 CSRNP3 CSRP1 CSRP2 CST1 CST9 CSTF1 CSTF2 CSTF3 CT45A1 CT45A6 CT62 CTBP2 CTBS CTCF CTCFL CTDP1 CTDSPL CTDSPL2 CTHRC1 CTIF CTNNA1
CTNNA2 CTNNA3 CTNNB1 CTNNBL1 CTNND1 CTPS1 CTPS2 CTR9 CTRL CTSA CTSK CTSL CTSO CTTNBP2 CTTNBP2NL CTXN1 CUEDC2 CUL4A CUL5 CUTA CUTC CUX1 CUX2 CWC27 CWF19L2
CX3CL1 CXADR CXCL1 CXCL12 CXCL2 CXCL3 CXCL5 CXCL6 CXCR3 CXCR4 CXCR5 CXorf58 CXorf66 CXXC1 CXXC5 CYB561 CYB561D1 CYB5A CYB5B CYB5D1 CYB5R1 CYB5R4 CYBRD1 CYC1 CYFIP2
CYP1B1 CYP20A1 CYP26C1 CYP27B1 CYP2A6 CYP2U1 CYP3A7 CYP46A1 CYP4V2 CYP51A1 CYP7B1 CYREN CYS1 CYSTM1 CYTH1 CYTH3 CYTH4 CYTL1 D2HGDH DAAM1 DAAM2 DAB1 DAB2 DAB2IP DACT1
DACT3 DAD1 DAGLA DAGLB DALRD3 DAPK1 DAPK2 DAPK3 DARS2 DAZAP1 DAZAP2 DBF4 DBIL5P DBNDD1 DBP DCAF10 DCAF12 DCAF13 DCAF15 DCAF17 DCAF5 DCAF6 DCBLD1 DCC DCDC1
DCLK3 DCLRE1A DCLRE1B DCLRE1C DCP1B DCTD DCTN1 DCTN2 DCTN3 DCTN6 DCTPP1 DCUN1D2 DCUN1D4 DCXR DDAH1 DDAH2 DDB2 DDHD1 DDI2 DDIAS DDIT3 DDIT4 DDOST DDR2 DDX10
DDX11 DDX18 DDX19B DDX20 DDX21 DDX23 DDX27 DDX3X DDX41 DDX42 DDX46 DDX47 DDX49 DDX5 DDX50 DDX55 DDX6 DDX60 DEAF1 DECR1 DECR2 DEF6 DEF8 DEFB121 DEFB123
DEFB132 DEFB135 DEGS1 DEK DEMA1 DENND1A DENND1B DENND1C DENND2C DENND3 DENND4B DENND5B DENND6B DENR DEPDC1 DEPDC1B DEPDC5 DEPP1 DEPTOR DES DESI1 DESI2 DET1 DFFB DGAT1
DGAT2 DGCR6 DGKA DGKD DGKH DGLUCY DHFR DHRS11 DHRS13 DHRS4 DHRS4-AS1 DHRS4L1 DHRS7 DHTKD1 DHX29 DHX34 DHX35 DHX36 DHX38 DHX8 DHX9 DIAPH1 DIAPH2 DIAPH3 DICER1
DICER1-AS1 DIO3 DIP2B DIPK2A DIRAS2 DIRAS3 DIRC3 DIS3 DISP1 DIXDC1 DKC1 DKK1 DKK2 DKKL1 DLC1 DLEC1 DLEU1 DLG4 DLG5 DLK2 DLL3 DLL4 DLX2 DLX3 DMAC2
DMAC2L DMAP1 DMC1 DMD DMKN DMRT2 DMRTA1 DMTN DMXL1 DMXL2 DNAAF1 DNAAF2 DNAAF3 DNAAF5 DNAAF9 DNAH10 DNAH14 DNAH3 DNAH6 DNAH7 DNAI7 DNAJA2 DNAJA4 DNAJB14 DNAJB2
DNAJB8-AS1 DNAJC1 DNAJC10 DNAJC11 DNAJC16 DNAJC17 DNAJC21 DNAJC22 DNAJC24 DNAJC6 DNASE1 DNER DNLZ DNM1 DNM2 DNM3OS DNMBP DNMT3A DNMT3B DNPEP DNPH1 DNTTIP1 DOC2GP DOCK10 DOCK3
DOCK4 DOCK5 DOCK6 DOCK8 DOCK8-AS1 DOCK9 DOK2 DOP1A DPAGT1 DPEP3 DPF1 DPF2 DPF3 DPH1 DPH6 DPH7 DPP3 DPP4 DPP8 DPP9 DPY19L1 DPY19L2P3 DPYSL3 DPYSL5 DRAM1
DRC12 DRC2 DRC8 DRD1 DRD3 DRG2 DROSHA DSE DSEL DSN1 DSTYK DTD1 DTL DTWD1 DTWD2 DTX4 DUS4L DUSP1 DUSP10 DUSP11 DUSP12 DUSP13B DUSP14 DUSP16 DUSP18
DUSP19 DUSP23 DUSP28 DUSP3 DUSP4 DUSP5 DUSP7 DUSP9 DUT DVL1 DYDC1 DYDC2 DYNC1I2 DYNC1LI2 DYNC2H1 DYNLL1 DYNLL2 DYRK2 DYRK3 DYSF DZIP1L DZIP3 E2F1 E2F2 E2F3
E2F5 E4F1 EAF1 EAF2 EAPP EARS2 EBF2 ECE2 ECHDC1 ECHDC2 ECI1 ECSCR ECSIT EDAR EDEM2 EDN1 EDN2 EEA1 EEF1A2 EEF1D EEF2 EEF2K EFCAB10 EFCAB11 EFCAB13
EFCAB7 EFEMP1 EFEMP2 EFHD1 EFNA4 EFNB1 EFNB2 EFR3B EGFEM1P EGFLAM EGFR EGLN2 EGR1 EGR2 EGR3 EGR4 EHBP1L1 EHD1 EHD2 EHD3 EHD4 EHMT1 EI24 EID1 EID2
EID2B EIF1 EIF1AD EIF1B EIF2B2 EIF2B4 EIF2B5 EIF2D EIF2S1 EIF2S2 EIF2S3 EIF3D EIF3F EIF3G EIF3I EIF3J EIF4A1 EIF4E EIF4E1B EIF4E2 EIF4EBP1 EIF4EBP2 EIF4EBP3 EIF4ENIF1 EIF4H
EIF5 EIF5B ELAVL3 ELAVL4 ELF3 ELF4 ELF5 ELFN1 ELFN2 ELK4 ELL ELL2 ELL3 ELMO1 ELMO2 ELMO3 ELMOD1 ELMOD2 ELN ELOF1 ELOVL1 ELOVL2 ELOVL4 ELOVL7 ELP3
ELP6 EMC6 EMC8 EMC9 EME2 EMID1 EMILIN1 EMILIN2 EMILIN3 EML1 EML3 EML5 EML6 EMP2 EMSY EMX2 EMX2OS EN1 ENAH ENC1 ENDOD1 ENDOG EOLA2 EPCIP-AS1 EPOP
ESS2 FAAP100 FAAP20 FAM194C FAM241A FAM241B FIMP1 FMC1 FYB2 GOLM2 GON7 GPAT4 GRK2 GSDME HDHD5 HOATZ HROB IFT38 IL40 INAVA INTS15 INTS6L IRX2-DT JAML KCNJ5-AS1
KNL1 LIAT1 LINC01621 LINC02210 LINC02249 LINC02716 LINC02870 LINC02872 LINC02875 LINC02902 LINC02908 LINC02913 LINC03040 MACIR MAIP1 MEIOC MIDEAS MIR1915HG MIR646HG MISO1 MIX23 MOSMO MRNIP MTNAP1 MTRES1
MUCL3 MYG1 NAXD NCBP3 NKAPD1 NOCT NOPCHAP1 ODAD1 ODAD3 ODR4 PAK6-AS1 PCOTH PEAK3 PGCKA1 PIERCE1 POLR1G POPDC1 POPDC1-AS1 POU2AF3 PRMT2IP PRXL2C RAB5IF RBIS REX1BD RIGI
RMC1 RRM2 RTL10 S1PR3 SAXO5 SGF29 SLF1 SLIRP-OT1 SMIM29 SNHG32 SPACDR SPMIP4 SPOUT1 STMP1 STUM TCIM TEDC1 TEX55 TLE5 TMEM121B TMEM266 TMEM267 TRAPPC14 TRIR TRMO
TSPOAP1 UQCC4 UTP25 VMA22 VPS35L VSIR WHRN XTBD1 YJU2 YWHAH-AS1 ZFTA ZFTRAF1 ZNF22-AS1
